microRNA set: DNA modification
Species: Homo sapiens
Database: miEAA, miRPathDB GO Biological process mature

microRNAs (13):
hsa-miR-29b-3p, hsa-miR-369-5p, hsa-miR-92a-3p, hsa-miR-484, hsa-miR-3675-5p, hsa-miR-129-2-3p, hsa-miR-29a-3p, hsa-miR-199a-3p, hsa-miR-19a-3p, hsa-miR-26a-5p, hsa-miR-212-3p, hsa-miR-29c-3p, hsa-miR-29c-5p
